Organism: Drosophila melanogaster
Source: FlyEnrichr library GO Biological Process 2018
Set type: genes annotated to a Gene Ontology biological process

Genes (36):
CG12288, CG2972, CG3008, CG3594, CG4338, CG7488, CG8064, CG9004, CG9107, CG9344, hoip, l(3)07882, LTV1, mbm, mRpS11, mRpS7, RIOK1, RIOK2, Rlb1, RpS10a, RpS10b, RpS14a, RpS14b, RpS15, RpS19a,
RpS19b, RpS27, RpS28-like, RpS28a, RpS28b, RpS5a, RpS5b, RpS7, sta, Surf6, Zfrp8

Set: ribosomal small subunit biogenesis (GO:0042274)
